Organism: Homo sapiens
Source: Rat Genome Database disease ontology annotations
Evidence codes: EXP inferred from experiment; IAGP association of genotype and phenotype

Genes annotated directly (2):
- LOC126805598: IAGP from ClinVar PMID:25741868
- PLEKHG5 (pleckstrin homology and RhoGEF domain containing G5): EXP from CTD; IAGP from ClinVar; IAGP from OMIM; 5 more

Disease: autosomal recessive distal hereditary motor neuronopathy 4
An autosomal recessive distal hereditary motor neuronopathy characterized by onset in early childhood of rapidly progressing proximal muscle weakness with an early involvement of foot and hand muscles that has material basis in homozygous or compound heterozygous mutation in PLEKHG5 on 1p36.31.
Identifier: DOID:0111213
Synonyms: autosomal recessive distal spinal muscular atrophy 4; autosomal recessive distal spinal muscular atrophy type 4; autosomal recessive lower motor neuron disease with childhood onset; distal hereditary motor neuropathy, autosomal recessive 4; distal spinal muscular atrophy type 4; DSMA4
Parent terms: is a autosomal recessive distal hereditary motor neuronopathy
